O-acetyltransferases (OACTT)
Drosophila melanogaster, FlyBase gene groups

Identifier: FBgg0001631
Parent terms: subgroup of Acetyltransferases (ACTT)

Members (6):
- Gnpat (Glyceronephosphate O-acyltransferase)
- CG5265 (uncharacterized protein)
- CRAT (Carnitine O-Acetyl-Transferase)
- CG2938 (uncharacterized protein)
- CG5122 (uncharacterized protein)
- ChAT (Choline acetyltransferase)
